Organism: Caenorhabditis elegans
Source: Gene Ontology annotations
Aspect: biological process
Evidence codes: IDA direct assay; IGI genetic interaction; IMP mutant phenotype; NAS non-traceable author statement

Genes annotated directly (31):
- ani-1 (Anillin-like protein 1): involved in, IMP PMID:15930113
- bar-1 (Beta-catenin/armadillo-related protein 1): involved in, IMP PMID:24569038
- bli-1: involved in, IMP PMID:10637627; IMP PMID:24569038
- bli-2: involved in, IMP PMID:10637627
- bli-3 (Dual oxidase 1): involved in, IGI with pah-1 PMID:18460651; IDA PMID:23028364
- bli-4 (Endoprotease bli-4): involved in, IMP PMID:7774813
- col-14: involved in, NAS PMID:2753356
- col-19: involved in, NAS PMID:2753356
- col-34: involved in, NAS PMID:1398138
- col-38: involved in, IMP PMID:24569038
- col-40: involved in, NAS PMID:8299960
- col-49: involved in, IMP PMID:24569038
- col-71: involved in, IMP PMID:24569038
- dao-4 (Protein dao-4): involved in, IMP PMID:24569038
- doxa-1 (Dual oxidase maturation factor 1): involved in, IDA PMID:23028364
- dpy-10: involved in, NAS PMID:8241567
- dpy-18 (Prolyl 4-hydroxylase subunit alpha-1): involved in, IMP PMID:10805750
- dpy-5: involved in, IMP PMID:16649143
- fat-2 (Delta(12) fatty acid desaturase fat-2;Fatty acid desaturase): involved in, IMP PMID:11972048
- fat-3 (Delta(6)-fatty-acid desaturase fat-3;Fatty acid desaturase domain-containing protein): involved in, IMP PMID:12618397
- nas-37 (Zinc metalloproteinase nas-37): involved in, IMP PMID:15539494
- pah-1 (Phenylalanine-4-hydroxylase): involved in, IGI with bli-3 PMID:18460651
- pdi-3 (Protein disulfide-isomerase): involved in, IGI with dpy-18 PMID:12424233; IMP PMID:12424233
- pxf-1 (Rap guanine nucleotide exchange factor;Rap guanine nucleotide exchange factor 2): involved in, IMP PMID:15525675
- rap-1 (Ras-related protein Rap-1): involved in, IGI with rap-2 PMID:15525675; IMP PMID:15525675
- rap-2 (small monomeric GTPase): involved in, IGI with rap-1 PMID:15525675
- rbd-1 (RRM domain-containing protein): involved in, IMP PMID:14872060
- sqt-1: involved in, IMP PMID:10551833
- sqt-3: involved in, NAS PMID:2578467; IMP PMID:3743895
- tsp-15 (Tetraspanin-15): involved in, IDA PMID:23028364
- vha-5 (V-type proton ATPase 116 kDa subunit a 2): involved in, IMP PMID:16785323; IMP PMID:17179093

Complexes and other annotated entities (1):
- BLI-3/DOXA-1/TSP-15 dual oxidase complex: involved in, IDA PMID:23028364

Further genes annotated to more specific terms (19):
- bli-5 (Kunitz-type protein bli-5)
- bli-6
- dpy-11 (Thioredoxin-related transmembrane protein 1)
- dpy-13
- dpy-17
- dpy-2
- dpy-3
- dpy-31 (Zinc metalloproteinase dpy-31)
- dpy-4
- dpy-7
- dpy-8
- duox-2 (NAD(P)H oxidase (H2O2-forming))
- mlt-10 (Molting protein mlt-10)
- mlt-11 (Papilin)
- mlt-7 (Peroxidase mlt-7 light chain)
- rol-6
- sqt-2
- tpst-1 (Protein-tyrosine sulfotransferase A)
- trpp-3 (Trafficking protein particle complex subunit 3 homolog)

GO term: collagen and cuticulin-based cuticle development
Synthesis and deposition of a collagen and cuticulin-based noncellular, hardened, or membranous secretion from an epithelial sheet. An example of this process is found in Caenorhabditis elegans.
Identifier: GO:0040002
Synonyms: collagen and cuticulin-based cuticle anabolism; collagen and cuticulin-based cuticle biosynthetic process; collagen and cuticulin-based cuticle formation; collagen and cuticulin-based cuticle synthesis
Parent terms: is a cuticle development; is a animal gross anatomical part developmental process
Child terms with annotated genes: cuticle development involved in collagen and cuticulin-based cuticle molting cycle (28)
